Set: PMC1783068__F1
Species: Homo sapiens
Database: Harmonizome dataset PFOCR Pathway Figure Associations 2024
Description: Proximal B-cell receptor-mediated signalling pathways (Pathway Figure Optical Character Recognition, )
Study: PMC1783068
Link: https://pfocr.wikipathways.org/figures/PMC1783068__F1.html
Set type: pathway
Association: protein-pathway associations extracted from figures in published literature
Measurement: association by literature curation

Genes (8):
- BIK (BCL2 interacting killer)
- BLK (BLK proto-oncogene, Src family tyrosine kinase)
- BLNK (B cell linker)
- BTK (Bruton tyrosine kinase)
- FYN (FYN proto-oncogene, Src family tyrosine kinase)
- GRB2 (growth factor receptor bound protein 2)
- LYN (LYN proto-oncogene, Src family tyrosine kinase)
- SYK (spleen associated tyrosine kinase)
